ZNF322 (zinc finger protein 322)
Homo sapiens, ChEA3 tissue library, brain

Content: genes co-expressed with the factor in samples of this tissue

Co-expressed genes (300):
RP1-20I3.3, CTD-2542C24.9, CTC-312O10.2, ARL5B, TMEM225, EIF4B, USP9X, TAOK1, PLCG2, MIB1, PHOX2B, SGO1P2, ZKSCAN8, CANX, ZNF705A, MGAT4D, RPS3A, H2BC5, PCDHAC1, NUFIP2, TOMM70, SPINK7, ZNF322P1, SCAMP1, KRTAP21-2,
KB-1562D12.2, H2BC8, PAX6, ARHGAP5, AGPS, RP11-672F9.1, DDX6, BIRC6, OR5P3, RP11-318I4.2, PANK3, BTAF1, YTHDF3, SUCO, RP1-3E10.2, H2BC12, H4C5, HAPSTR1, PTP4A1P4, RP11-12P19.2, BMS1P7, CEACAM20, ASXL3, KLHL24, SESN3,
ZBTB41, EIF3E, RP11-757O6.7, TNPO1, ACSL4, RIMBP3C, OR2W5, ELOA3DP, H4C11, OR7A3P, LRP6, SEPTIN11, IBTK, H2BC11, BCLAF1, EXOC5, P2RX3, HLTF, EPB41L5, ZDBF2, RBM12B, CYCSP43, ZNF460, CSNK2A1, RP11-424I3.1,
RLIM, RBM27, FAT1, C1QTNF3-AMACR, RFX3, HIPK3, CAND1, STK33, RP11-93I21.2, GREB1L, H3C8, SACS, CTD-2547E10.6, AF011889.5, H2AC8, RP11-403I13.4, CTNNB1, SMARCA1, RP11-903H12.5, XPO1, EEF1G, OR2C3, RP11-403I13.9, OSBPL8, ZMYM2,
ACVR2B, AGTPBP1, GNB4, TENM3, LGALS9DP, UGT2A3, H2BC18, FAM25A, OR7E43P, ROBO1, SEC22B, OR3A3, ATM, H3C6, SMCHD1, BRWD1, RP11-351O2.2, CEP170, ASCC3, ENPP7P3, HUWE1, XRN1, ANOS1, CYCSP8, SCAF8,
COPB1, CH507-216K13.1, RP11-192I24.1, H3C2, OOSP1, RP11-495P10.10, RP11-1415C14.3, H3C7, H2AC6, AC007389.1, G3BP1, ZNF24, TRIM49C, UGT2B17, OR6E1P, USP6NL, UBE2D3, SEC23A, RP11-382B18.5, C3orf85, HSPA13, H4C8, XRCC5, HMGCS1, ENPP7P7,
RP11-46D6.5, GS1-259H13.13, H2BC21, CCNG1, GXYLT1P4, CDC42, RP11-100G15.10, CDKL4, LIFR, RP11-588H23.5, EIF4G2, H4C4, DICER1, KPNA4, XPR1, IQCJ-SCHIP1, WSB1, NRAS, BNIP3L, AC093724.2, KRT8P46, GNG2, BEND3P3, CSDE1, NLRP3P1,
RANBP2, PTAR1, RP11-885B4.2, EDEM3, IGHG4, EIF2AK3, PLLP, PIK3C2A, SAA2-SAA4, TRPC5OS, AC027682.1, CGGBP1, RALGPS2, GS1-124K5.7, CPNE3, H3C1, TM9SF3, ZBTB37, UBR5, RP1-73A14.1, FUBP1, RP11-506K19.1, IGFBPL1, CTPS2, FZD3,
LL22NC03-22A12.12, TMED7, MATN1, GFRA1, LEAP2, CEP192, PPEF2, RP11-20P5.2, XXBAC-BPG32J3.20, TOR1AIP2, MATR3, SCYL2, ZBTB10, TP53TG3, HYCC2, H2BC10, RPSAP35, H2BC9, CHD4, RP11-215A19.2, FGD4, RP11-206L10.8, R3HDM2P1, RPL36AP45, CASK,
FNBP1L, TULP4, TGFBR1, SRSF1, PRAMEF12, TRPM5, H3C13, IPO7, MAPK8, AVPR1B, ST3GAL1P1, H3C10, HMGCR, DEFB109B, TMPO, RP11-24M17.5, DEFB109A, ZNF608, H2BC7, SIPA1L2, FNDC3A, GFPT1, RP5-944M2.4, ACOX1, AC010642.2,
AC213203.1, STRN3, SVOPL, PPP4R2, ALG10B, ZMYM4, IGHG2, PJA1, ADGRV1, IFITM4P, VEZT, PHF6, FAT3, MAP3K2, ADAM20P1, TXNIP, MBL3P, DNAJC10, RP11-69H7.2, KHDRBS2, POMK, PARGP1, IGSF3, TSEN15P3, RO60,
TMTC3, AC090774.2, PTEN, SNX25, TMEM167A, ZNF267, RPL39, GPR79P, NBEAP3, LRBA, MORF4L2, SEPTIN2P1, ZNF160, WDR11, TSSK1B, AC073464.4, RP11-928F19.3, RP11-403F21.4, ZNF518A, FAM135A, BZW1, RP11-100G15.12, PTPN13, POLR2B, LCORL
